PMC7021511-EMS85334-supplement-Supplementary Tables 1 5.xlsx-Sup Table3-Supplementary Table 3 Known Driver Genes Used For dN dS Analysis
Homo sapiens, Enrichr library Rummagene signatures

Study: PMC7021511
Set type: gene sets mined from supplementary tables of open-access papers
Resource: https://rummagene.com/

Labelled down (84):
- AJUBA (ajuba LIM protein)
- APC (APC regulator of Wnt signaling pathway)
- ARHGAP35 (Rho GTPase activating protein 35)
- ARHGEF12 (Rho guanine nucleotide exchange factor 12)
- ARID1A (AT-rich interaction domain 1A)
- ARID2 (AT-rich interaction domain 2)
- ASXL1 (ASXL transcriptional regulator 1)
- ATF7IP (activating transcription factor 7 interacting protein)
- ATM (ATM serine/threonine kinase)
- B2M (beta-2-microglobulin)
- BRAF (B-Raf proto-oncogene, serine/threonine kinase)
- CCND1 (cyclin D1)
- CDK12 (cyclin dependent kinase 12)
- CDKN2A (cyclin dependent kinase inhibitor 2A)
- CHEK2 (checkpoint kinase 2)
- CMTR2 (cap methyltransferase 2)
- COL5A2 (collagen type V alpha 2 chain)
- CREBBP (CREB binding lysine acetyltransferase)
- CTNNB1 (catenin beta 1)
- CUL3 (cullin 3)
- DOT1L (DOT1 like histone lysine methyltransferase)
- DSN1 (DSN1 component of MIS12 kinetochore complex)
- EGFR (epidermal growth factor receptor)
- ELL2 (elongation factor for RNA polymerase II 2)
- EP300 (EP300 lysine acetyltransferase)
- ERBB2 (erb-b2 receptor tyrosine kinase 2)
- FANCM (FA complementation group M)
- FAT1 (FAT atypical cadherin 1)
- FBXW7 (F-box and WD repeat domain containing 7)
- FGFR3 (fibroblast growth factor receptor 3)
- FUBP1 (far upstream element binding protein 1)
- HOXB3 (homeobox B3)
- HRAS (HRas proto-oncogene, GTPase)
- IRF6 (interferon regulatory factor 6)
- ITGBL1 (integrin subunit beta like 1)
- KARS1 (lysyl-tRNA synthetase 1)
- KDM6A (lysine demethylase 6A)
- KEAP1 (kelch like ECH associated protein 1)
- KLF5 (KLF transcription factor 5)
- KLHL5 (kelch like family member 5)
- KMT2C (lysine methyltransferase 2C)
- KMT2D (lysine methyltransferase 2D)
- KRAS (KRas proto-oncogene, GTPase)
- LATS1 (large tumor suppressor kinase 1)
- MAP2K1 (mitogen-activated protein kinase kinase 1)
- MAX (MYC associated transcriptional regulator X)
- MET (MET proto-oncogene, receptor tyrosine kinase)
- MGA (MAX dimerization protein MGA)
- NCOA6 (nuclear receptor coactivator 6)
- NF1 (neurofibromin 1)
- NFE2L2 (NFE2 like bZIP transcription factor 2)
- NOTCH1 (notch receptor 1)
- NOTCH2 (notch receptor 2)
- NOTCH3 (notch receptor 3)
- NRAS (NRAS proto-oncogene, GTPase)
- NSD1 (nuclear receptor binding SET domain protein 1)
- PASK (PAS domain containing serine/threonine kinase)
- PIK3CA (phosphatidylinositol-4,5-bisphosphate 3-kinase catalytic subunit alpha)
- PLXNB2 (plexin B2)
- PPM1D (protein phosphatase, Mg2+/Mn2+ dependent 1D)
- PPP3CA (protein phosphatase 3 catalytic subunit alpha)
- PRAG1 (PEAK1 related, kinase-activating pseudokinase 1)
- PTCH1 (patched 1)
- PTEN (phosphatase and tensin homolog)
- PTPRU (protein tyrosine phosphatase receptor type U)
- RAF1 (Raf-1 proto-oncogene, serine/threonine kinase)
- RASA1 (RAS p21 protein activator 1)
- RB1 (RB transcriptional corepressor 1)
- RBM10 (RNA binding motif protein 10)
- RIT1 (Ras like without CAAX 1)
- SERPINB13 (serpin family B member 13)
- SETBP1 (SET binding protein 1)
- SETD2 (SET domain containing 2, histone lysine methyltransferase)
- SLC4A5 (solute carrier family 4 member 5)
- SMAD4 (SMAD family member 4)
- SMARCA4 (SWI/SNF related BAF chromatin remodeling complex subunit ATPase 4)
- STIM1 (stromal interaction molecule 1)
- STK11 (serine/threonine kinase 11)
- STX2 (syntaxin 2)
- TP53 (tumor protein p53)
- TP63 (tumor protein p63)
- U2AF1 (U2 small nuclear RNA auxiliary factor 1)
- ZFP36L1 (ZFP36 like 1 zinc finger CCCH-type)
- ZNF750 (zinc finger protein 750)
